avian pallium
Homo sapiens, TISSUES (Jensen lab), knowledge channel; confidence from 1 to 5

In the anatomy of animals, an avian pallium is the dorsal telencephalon of a bird's brain. Pallium of avian species tend to be relatively large, comprising ~75% of the telencephalic volume.

Identifier: BTO:0003399
Parent terms: is a telencephalon
Child terms with annotated genes: amygdala (616)
Aspect: BrendaTissueOBO

Genes annotated directly: confidence 4, UniProtKB-RC (616):
MAP3K5, PSD2, RPN1, PEX5L, MTHFD1, RBM26, LMO3, SPOCK2, CNNM3, SUSD1, RHPN2, DRD5, KALRN, DMTN, PHLPP2, AFTPH, ARHGAP44, SESN2, EMC1, EMX2, TMEM130, FAM234B, TSC2, PGPEP1, TLK1,
SMARCE1, CADM4, KLK7, HSP90AB1, LEF1, DNM1L, KIF6, AAGAB, RGS18, ZNF664, USP34, LMCD1, TLE5, ARHGEF7, MFSD8, RSPO3, BUD13, TENM2, KIF1A, PARP9, ZNF721, KCNAB2, ZMIZ2, HSPA13, CX3CR1,
SLC3A1, CAMTA2, TMIE, ALDH4A1, ARPP21, LRRC7, MAP1S, MTCH2, UNC5B, ACTR3B, MTMR7, ANKS1B, ZNF600, USP43, PLS3, CHIC1, MAMLD1, RICTOR, LRRC4C, ANKRD28, TANGO2, PCNX4, PAPLN, TIPE3, TMEM132D,
UBE2E1, TYW1, ZNF662, RRAGD, PPM1F, TP53BP2, FRMD4A, CDC50A, TTC8, LYPD6, CALCR, PLEKHH1, CCN3, ELP3, NT5DC1, CFAP91, COPB1, MEF2A, STOX1, NQO1, RBM25, TRPM3, CCT2, PPP4R3B, GNG7,
CAP2, FAM171B, CCDC3, SLF1, KLC4, MAD1L1, ITM2C, E9PPC7_HUMAN, ARPP19, BRSK2, AMZ2, GPI, GEM, KITLG, CLK1, SYP, SETDB2, SLCO1C1, PUM1, STYK1, RRM2B, GK5, MAPK9, NEGR1, CD164,
ETV4, CRHR2, SLC2A3, SEC22C, STIM2, VEZT, PDYN, CA10, ITGA6, PMS2, DDX41, MTURN, L3MBTL2, IFIT5, NUDT3, CLIC6, CHRNA7, CCNL2, FYRD1, RUFY2, NXPE3, YIPF1, SEMA4F, CCSER2, RNF13,
MBD6, SETD3, STMN4, ADCY2, USP16, PHACTR1, MYO16, NFASC, BEGAIN, HSPBP1, TMEFF1, ING2, PDIA6, ATP6V1A, JMJD1C, NAPB, MAP9, SHOC2, CORO2B, GABRA2, RGS3, CNN3, CNTN1, HYDIN, SLC35E3,
YAF2, PCDH9, PLCD3, PRAF2, JAZF1, LRRC70, STKLD1, IPO9, EXTL2, DNAJA1, PCDH19, ZMYND11, FXYD6, RGL2, GSTM5, SYT11, PACSIN1, NARS1, ZNF138, NIM1K, SRPRA, RPF1, NWD1, GON4L, E7EPS1_HUMAN,
CPE, PI4K2A, DAPK1, ANKRD34A, CD99L2, SMOX, ZCCHC9, PRDM10, CCDC88A, ZNF611, SIRT5, NUDT12, SEPTIN2, SPIDR, TMEM214, FMNL2, TACO1, TMEM47, ATXN7L3, CADPS, COMMD1, BLTP2, KCNC2, RMDN3, ZNF618,
SPIN1, USP54, MPP1, CARM1, KLF10, RNF111, KIF13B, ABLIM2, OPCML, PHC3, LPCAT1, SARAF, NKPD1, EIF3F, SDHC, P2RY13, AGPAT5, ITIH5, PLCD1, TMEM128, NEUROD6, VPS8, LHFPL5, H2BC18, IWS1,
SNTG1, MAP7, THY1, RNF207, RNF20, SEPTIN3, LRRC4B, HS6ST3, LOXL1, LCP1, IFT22, AFDN, LHFPL6, SVOP, CYCS, MPDZ, STXBP6, NELL1, SH3BP5L, NAP1L6P, PLEKHA5, CHID1, HEATR5B, SLC4A10, VWA8,
NSD2, CYFIP2, SLC26A4, TSPYL2, MITD1, PTPDC1, ATOSB, NRIP2, SLC25A29, LSR, PWWP3B, ZNF329, DDX17, LINGO1, SLC60A1, MOSPD2, CSTPP1, BAIAP3, SLC37A3, HTR3A, CAMKK1, PREX1, ANAPC4, KIF22, CINP,
Q2LD45_HUMAN, DKFZP761J1410, SAMD9L, ZBTB33, CRELD1, PDP1, RGPD8, SCN3B, ARHGEF28, GPR155, DPYSL5, GAL3ST4, ZC3H12B, BCAS1, RNF208, TIMM44, LRTM2, DAOA, LZTS2, NDNF, ZMYND8, PLPPR3, CYP46A1, PTPN5, MAP1LC3A,
ASIC2, PPFIA2, NFIB, HS6ST2, GALNT17, ELOVL7, EIF2AK1, B3GALT2, DHX29, MAPRE2, DNAH6, PYCR3, KIAA0319L, BRF2, ATP6V1B2, DGKH, SLC7A10, SLC22A15, RAP1B, CRTC1, LRP2BP, FAAP20, MYO18A, TNS3, STK25,
SPHKAP, PRICKLE4, CELF6, QTRT1, MKKS, ADGRV1, OLA1, DCLK2, UBP1, CDIP1, CUL9, PHIP, KLHL9, MIB1, GAPT, SETX, TPK1, PDE4DIP, KCNH6, SNAP25, RNF170, SUMO1, SMC6, NOVA1, BRINP3,
ICE1, CPEB4, ELP5, AIF1L, SCAMP5, MON2, KCTD13, DNAJA2, TBC1D2, EXT2, CALB1, MLANA, ASPHD2, GPBP1, RHOT1, GABRG1, RXRA, TNRC6B, SASS6, NDRG2, LMBR1, FRMPD4, SEPTIN4, WWTR1, IFRD1,
PPME1, E5RGE8_HUMAN, ATP8A2, HDAC10, OTUD6B, RAPGEF4, TESPA1, NLK, TAFA1, SGSM3, ENTREP2, BTD, TRMT10B, ATOH8, SNN, NTRK2, SYT1, PCSK2, NCOA7, RAB14, ATP13A4, RAB6B, SEL1L3, PLEKHB1, PPM1K,
ARHGAP21, TNFAIP1, ACAT2, MRAP2, DPF1, LHX6, PDE8B, RAB24, MPP2, TDRD7, PI4KA, RAB27B, MBP, GPR85, C14orf132, ENTPD6, WDR36, SGIP1, GSDME, CAPZA2, SH3D19, ZNF620, NOL9, PNPLA8, MAT2B,
SYVN1, SMN1, NEMP1, FRAS1, KCNE4, SLC25A23, PELI3, NRCAM, WTAP, ULK3, BTBD10, PPIH, FN1, ARL13B, ZNF354B, PAK6, HMGN4, ZNF180, AGBL4, OPALIN, MTMR9, CALD1, RFC5, MAP7D1, NDUFS3,
RAP2A, PEG3, NELL2, VPS37C, NUP93, LGI3, GTF3C3, KDSR, TMTC3, MSL3, CADM2, HADHA, TAX1BP1, UBQLN2, TVP23A, SHISA5, SYBU, HECTD2, ATXN10, IFNGR1, GOLT1B, DNER, TMEM132C, ALDH6A1, PHYHIPL,
INTS3, MRTFB, FYTTD1, ALDH1L1, SLCO2B1, WWC3, ZDHHC9, MAML2, CES5A, RTP5, NIPA1, EPHA4, HACE1, ARNT2, SNRPF, ATP10B, FAM234A, PRMT9, TMED10, HPCAL4, GSKIP, ACSF2, WFS1, DRC8, PKD1L2,
PARS2, STRIP1, PHF2, PIAS1, ZSCAN18, STUM, CHMP3, DDX23, MYBBP1A, GARNL3, ZNF649, CACNB4, PRKAR1B, ZNF839, ANXA6, PAQR6, EFS, SLC4A8, TAFA2, RBBP6, OTUD5, ADAR, GTPBP10, RPS6KC1, CDK5RAP2,
MYCT1, NEK4, PTPRR, SLC17A7, USP12, PIGT, NEIL2, ARFGAP2, TMEM108, DOP1A, BTBD7, MTRF1, CCAR2, ZFP82, ZNF506, ZDHHC8, ATP13A2, IL34, EGLN1, FOXJ3, SIAE, GMFB, GPR183, BLMH, DEPDC4,
ARHGAP36, ADGRA2, WEE1, EPB41L1, C2CD4C, KIF19, RAD52, DDB1, TFE3, FLI1, FLYWCH1, PDPR, BCORL1, BCLAF3, CSAD, SG223_HUMAN, SLC30A8, TIGD6, TMEM41B, SMN2, CAMKK2, HAX1, EHD3, PTER, PLD6,
ZNF710, FRA10AC1, SYT3, LRRN3, BEST1, TMEM220, FUT8, DNAJC24, FOLH1, TMEM255A, PPP3CA, NDRG4, DBNDD1, PHF24, FRMPD2, ABCB8
